Organism: Homo sapiens
Source: Enrichr library BioPlex 2017
Set type: proteins that physically interact with the named protein or belong to its complex
Resource: http://bioplex.hms.harvard.edu/

Genes (13):
CRYAB DDX20 FZD10 GEMIN2 GEMIN6 OPRM1 SIGLECL1 SNRNP70 SNRPE SNRPF SNRPG STRAP UXS1

Gene set: GEMIN4
